Organism: Homo sapiens
Source: Alliance of Genome Resources disease annotations
Evidence codes: IAGP association of genotype and phenotype

Associated genes (3):
- KDR (kinase insert domain receptor): implicated, IAGP PMID:32123305
- PTPRB (protein tyrosine phosphatase receptor type B): implicated, IAGP PMID:32123305
- PIK3CA (phosphatidylinositol-4,5-bisphosphate 3-kinase catalytic subunit alpha): implicated, IAGP PMID:32123305

Disease: breast angiosarcoma
An angiosarcoma and sarcoma of breast and vascular neoplasm of breast that is located in the cells that line the blood vessels within the breast or underarm area.
Identifier: DOID:4511
Synonyms: angiosarcoma of the breast; hemangiosarcoma of the breast
Parent terms: is a angiosarcoma; is a breast sarcoma
